Kinase: TRIO (trio Rho guanine nucleotide exchange factor)
Species: Homo sapiens
Database: KEA3, mentha library
Content: binding partners from mentha

Interacting proteins (26):
ZNF232, RHOA, CDC5L, ITSN2, ZSCAN26, PTPRF, NAV1, DAB2, MAPRE1, MYC, NTRK1, LIMS1, RPE, EXOC1, CPAP, NAV2, RHOG, BLMH, ZNF785, FLNA, RAC1, DISC1, BCAS2, CFAP45, PHLDA3,
NAV3
